Organism: Mus musculus
Source: Gene Ontology annotations
Aspect: cellular component
Evidence codes: IBA biological aspect of ancestor; IDA direct assay; IEA electronic annotation; ISO sequence orthology; ISS sequence or structural similarity

Genes annotated directly (7):
- Ciao2b: part of, ISS; IBA; IEA; ISO
- Mms19: part of, IDA PMID:32632277; ISS; IBA; IEA; 1 more
- Ciao3: part of, ISS; IBA; IEA; ISO
- Ndor1 (NADPH dependent diflavin oxidoreductase 1): part of, IEA; ISO
- Ciao2a: part of, ISS; IEA; ISO
- Ciapin1 (cytokine induced apoptosis inhibitor 1): part of, IEA; ISO
- Ciao1: part of, IEA; ISS; IBA; ISO

GO term: cytosolic [4Fe-4S] assembly targeting complex
A protein complex capable of condensing two 2Fe-2S clusters into one 4Fe-4S center in the cytoplasm and nucleus. In humans it consists of MMS19, CIAO1, CIAO2A/CIAO2B, CIAO3. MMS19, CIAO1 and CIAO2A/CIAO2B form a tight 'core' complex, whereas CIAO3 is an 'external' component of this complex.
Identifier: GO:0097361
Synonyms: CIA targeting complex
Parent terms: is a intracellular protein-containing complex; is a iron-sulfur cluster assembly complex
